Inherited Channelopathies
Homo sapiens, Enrichr library Elsevier Pathway Collection

Set type: genes taking part in a curated pathway
Resource: http://www.transgene.ru/disease-pathways/

Genes (27):
- ADAM22 (ADAM metallopeptidase domain 22)
- HCN2 (hyperpolarization activated cyclic nucleotide gated potassium and sodium channel 2)
- GABRB2 (gamma-aminobutyric acid type A receptor subunit beta2)
- LGI1 (leucine rich glioma inactivated 1)
- CACNB4 (calcium voltage-gated channel auxiliary subunit beta 4)
- GABRG2 (gamma-aminobutyric acid type A receptor subunit gamma2)
- CACNA1A (calcium voltage-gated channel subunit alpha1 A)
- HCN1 (hyperpolarization activated cyclic nucleotide gated potassium channel 1)
- KCNA1 (potassium voltage-gated channel subfamily A member 1)
- KCNMA1 (potassium calcium-activated channel subfamily M alpha 1)
- KCNAB1 (potassium voltage-gated channel subfamily A regulatory beta subunit 1)
- CLCN2 (chloride voltage-gated channel 2)
- KCNQ2 (potassium voltage-gated channel subfamily Q member 2)
- CHRNA4 (cholinergic receptor nicotinic alpha 4 subunit)
- KCNA4 (potassium voltage-gated channel subfamily A member 4)
- CACNA1E (calcium voltage-gated channel subunit alpha1 E)
- KCNJ11 (potassium inwardly rectifying channel subfamily J member 11)
- CHRNB2 (cholinergic receptor nicotinic beta 2 subunit)
- CACNA1H (calcium voltage-gated channel subunit alpha1 H)
- EFHC1 (EF-hand domain containing 1)
- CHRNA7 (cholinergic receptor nicotinic alpha 7 subunit)
- SCN1B (sodium voltage-gated channel beta subunit 1)
- SCN2A (sodium voltage-gated channel alpha subunit 2)
- GABRD (gamma-aminobutyric acid type A receptor subunit delta)
- GABRA1 (gamma-aminobutyric acid type A receptor subunit alpha1)
- SCN1A (sodium voltage-gated channel alpha subunit 1)
- KCNQ3 (potassium voltage-gated channel subfamily Q member 3)
